Disease: pigmented nodular adrenocortical disease, primary, 4
Species: Homo sapiens
Database: GenCC gene-disease validity submissions
Identifier: MONDO:0014359

Genes (1):
- PRKACA (protein kinase cAMP-activated catalytic subunit alpha): limited (unknown, Labcorp Genetics (formerly Invitae)) PMID:22514673 PMID:24571724
